nBAF complex
Homo sapiens, Enrichr library Jensen COMPARTMENTS

Set type: proteins located in a subcellular compartment
Resource: http://compartments.jensenlab.org/

Genes (13):
ACTL6B, ARID1A, ARID1B, DPF1, SMARCA2, SMARCA4, SMARCB1, SMARCC1, SMARCC2, SMARCD1, SMARCD3, SMARCE1, SS18L1
